Organism: Homo sapiens
Source: Harmonizome dataset COMPARTMENTS Text-mining Protein Localization Evidence Scores 2025
Set type: cellular component
Association: protein-cellular component associations from automated text-mining of biomedical literature
Measurement: association by text-mining

Genes (1000):
APAF1, CASP9, CYCS, CASP3, CASP8, DIABLO, BCL2, BAX, BCL2L1, CASP7, FADD, XIAP, BCL2L11, MCL1, PMAIP1, ENDOG, FASLG, HTRA2, CASP2, BCL2L2, TP53, TNFRSF10A, CASP6, RTL10, CASP10,
BID, TNFRSF10B, TNFRSF1A, DFFB, CFLAR, TRADD, TNFSF10, HRK, ANXA5, BIRC2, CRADD, CASP1, TNF, PARP1, BBC3, BMF, RIPK1, BIK, BAK1, DFFA, AKT1, BCL2A1, BIRC5, PIDD1, RIPK3,
BOK, BIRC3, MLKL, HSPA4, CLSTN1, PIK3CA, PIK3CB, PIK3CG, IL1B, BCL2L10, JUN, BECN1, NLRC4, NAIP, GSDMD, PPIF, MTOR, GSDME, HSPB1, HSPB2, BIRC7, MAP3K5, IL18, TCHP, TNFRSF10C,
HSPB3, NLRP1, BAD, TNFRSF25, CASP4, NFKB1, TNFRSF10D, MDM2, PXDNL, CASP5, VDAC1, GAPDH, AIM2, HSP90AA1, IL6, HSP90AB1, MAPK8, GSDMA, BNIP3, MYC, DNTT, CCND1, GPX7, GPX8, GPX3,
GPX2, GPX6, GPX5, NLRP3, PTEN, TNFRSF21, GZMB, ANP32A, PIK3C3, STAT3, UACA, ATG5, ANXA8L1, CDK2, ULK1, HIF1A, HSPA5, TGFB1, IFNG, FOXO3, CDK4, MEFV, PYCARD, TANK, DDIT3,
EGFR, ATM, DNM1L, BIRC6, ATG7, CDPF1, CCNL2, CTSS, MAPK3, FBF1, GPX4, TLR4, ERN1, SIRT1, EIF2AK3, ATF6, CDK1, NFE2L2, ATG12, HMOX1, SRC, TNFSF12, ZNF395, MMP9, CCNB1,
GSK3B, KCNJ11, CASP14, COX4I1, CHEK1, NFKBIA, CTNNB1, ERBB2, CD8A, DIAPH1, HSPA1B, ABL1, KCNJ6, HMGB1, PINK1, DNAH8, IL1A, VDAC2, MFN2, NGF, PTGS2, APIP, E2F1, INS, CD4,
IGF1, CHEK2, PCSK1, IL10, EGF, CCNA2, ATG3, CCNA1, CYLD, ESR1, MCU, CREB1, KEAP1, CTSB, EIF2AK2, CDK6, DAPK1, CDKN2A, BAG1, GZMA, ZBP1, GSR, RIGI, FIS1, CARD8,
IFNB1, MAVS, MMP2, BNIP3L, CXCL8, HDAC9, MFN1, HSPA9, XDH, TLR3, TP53AIP1, BRAF, CHUK, FOXO1, IKBKB, NGB, AIFM1, BCL2L14, CCL2, HSPA8, MYD88, MAP3K13, DNAJB1, PGAM5, GSDMB,
XBP1, NLRP6, METAP1, PANX1, ATG13, RB1CC1, PRKN, SQSTM1, CDKN3, BDNF, NOD2, JAK2, NLRP7, IRF3, BCL2L13, PCNA, ITPR1, ATF4, TRIAP1, ITPR3, DAPK3, BCL10, DAXX, RPS6KB1, CARD18,
MAP3K12, PPARGC1A, PRKACB, XAF1, PRKACG, RELA, EIF2S1, XKR8, IL2, GABARAPL1, NOD1, IKBKG, CDC25C, TLR2, DAPK2, CALR, EFS, SOD2, NLRP12, CDKN1B, TRAF1, RIPK2, STAT1, MAP1LC3B, CGAS,
GABARAPL2, MAPK1, DRAM1, BCL2L12, MFF, PTMA, GSDMC, GADD45A, EIF3M, RPS6KA1, TFAM, APP, CD44, TXNIP, TNFRSF6B, TRAF6, ATG14, FZR1, H2AX, CTSD, SLC6A4, PPARG, FOS, TNFRSF11B, MOAP1,
ATG16L1, CAPN2, SOD1, CD274, AREL1, MAPK9, IGF1R, RNASE3, NOX4, NGFR, MAP2K1, ROCK1, MAP2K4, TMBIM6, SIRT3, TOMM20, BRCA1, MAP1S, NANOS3, IDH2, PPID, CALML3, PERP, REL, KRT18,
CALM3, ICAM1, NQO1, IL4, CALML6, CALML4, CALML5, CYBB, FN1, IFNA1, TNFRSF1B, CSF2, RELB, IFIH1, SERPINA2, PRKDC, PJVK, PIK3R4, IDH1, IL3, SCIN, CD40, BCAP31, AMBRA1, NTRK1,
ELAVL1, SNCA, GSN, COX4I2, AGXT, NLRP4, TBK1, PRKCD, CIAO2A, MAP2K3, ATG10, TLR9, ABCB1, SLTM, CDC25A, STUB1, MDM4, UCP2, SNAI1, MAP1B, PKM, HSP90B1, EDAR, DENR, CUL3,
ESR2, MINDY3, PPIA, FUNDC1, EIF4E, PDCD4, ACO1, MPO, UVRAG, MAPK14, EPX, PTK2, HUWE1, HTRA1, MAP3K7, NINJ1, PPP1R15A, ATG4D, OMA1, STK11, TFRC, HDAC6, BAG4, IL17F, EP300,
CD40LG, CIITA, IFI16, MAP3K1, EIF4G1, NWD1, ATG101, IRAK1, NOTCH1, TP73, ATF3, CAPN1, ACO2, TRAF5, ACHE, ULK2, NEK7, KDR, CXCR4, MED12, AIFM2, NPM1, SH3RF1, H3C13, ERC2,
H3-4, H3C7, H3-3B, XRCC6, H3-5, H3-7, IRF1, HDAC1, MT1E, VDAC3, TP53INP1, RNF31, NANOS1, LTA, ACIN1, MIEF2, AVEN, NLRC5, PLEKHF1, MAPKAPK2, CARD9, TXNDC9, EIF4EBP1, PTRH2, NME1,
ELANE, FLT3, NOX1, PEA15, API5, NLRX1, ABCG2, CXCL1, MYH14, NFKB2, TIGAR, ATG4B, PARK7, PTPN13, MGMT, DICER1, BAG3, ABCC1, SMDT1, CXCL12, AGER, TAB2, TERT, CTRL, NFE2,
ACSL4, TRAF3, IL1R1, JAK1, TPT1, DNMT1, RB1, ERO1A, STAT5A, RPTOR, PROM1, KIT, BECN2, SMPD1, MIA3, CDK5, SOCS1, IL15, CCL5, BFAR, NR4A1, LGALS4, SHARPIN, CTLA4, PCSK9,
CAV1, RHOA, TXN2, UTP6, STAT5B, ALK, SIVA1, NLRP14, CD34, LGALS3, DCXR, SMAD3, MAP2K7, ADGRB1, TSC2, DUSP12, TIMP1, HOOK2, MALT1, NDUFA13, MAP3K11, GPT, PLK1, AKT2, HSPE1,
TRIM17, HSPBP1, CDC42, DUOX1, HRAS, GRAMD4, CANX, RAD50, CCND2, P2RX7, MYCN, CSF3, SLC2A1, SYK, WEE1, LMNB1, PLAT, LOX, NRAS, SMAD2, CD47, TNFSF11, PTPRC, CDH2, SMAD4,
CDK9, RUBCN, HDAC2, MAOA, MIURF, INSR, BCR, MAPK7, ATF5, CALCOCO2, SIRT2, PPARA, SLCO6A1, RPS6KA3, MAP2K6, TAB3, DNAJB7, GALNT14, IRF7, FBXO32, NOL3, TRAF4, AKT3, SLC6A7, GLB1,
TOP2B, CD300C, MAOB, SHH, SLC25A6, SLC8B1, APOE, FGF4, CXCL10, VCAM1, IRAK4, LMNB2, KLRK1, SPTAN1, IL13, IGFBP3, PARL, HSPD1, FGF7, PKN2, RAD9A, RHEB, TAB1, CREBBP, ZEB1,
NANOS2, GLRX, SCARB1, FGF3, RPS6KA2, MAPK11, LEP, RBCK1, IL33, FGF8, IFT122, FGF9, PACS2, FGF20, ANP32B, SARM1, AXL, SLC4A1, MMP1, TOMM22, HIPK2, FGF16, IRS1, TGFA, USP9X,
XPO1, TSPO, DHX58, PTS, PLAU, FOXO4, NCF1, TNFAIP3, PGR, FGF5, TFEB, AURKB, FGF22, MAP1LC3A, FGF18, FGF6, SOCS3, BCLAF1, BRCA2, SLC7A11, SCARB2, NLRP8, FGF17, RNF144B, DCK,
FGF10, KAT2B, NCOA4, LYN, CYP2E1, CD86, CD36, PPIG, DROSHA, AXIN1, IKBKE, LAMTOR5, ITGAM, H6PD, FLT1, PDGFRB, DAND5, PRKCB, ATP4A, SNAI2, CARD11, PSEN1, CARD6, FAF1, CS,
MARCHF5, GADD45B, SESN2, ATP12A, PRKCA, DDB2, SERPINE1, UBE2S, DNPEP, IDO1, ACE, TNFSF15, SIRT6, EIF2AK4, UBL4A, PECAM1, HNF1A, EZH2, CD63, GJA1, HMGCR, ALOX15, PPM1D, WNT3, ADAM17,
EGR1, MERTK, SOX2, IL5, CTSG, IL7, USP7, HMOX2, CA9, CKM, CDC37, CYFIP2, CD28, IFNAR1, SH3GLB1, EDN1, CSE1L, KLHL10, CHCHD4, MICU1, PAWR, NBR1, TGFBR2, TIMD4, UBE3A,
CCNI, UXT, FBXW7, TXNRD1, EFHD2, ERCC1, TIMP3, TOP2A, TINAGL1, ATP11C, CKMT1B, FOXO6, TNFRSF12A, CD19, CXCR2, CAMKK2, CCL3, ZUP1, GSTP1, GABARAP, MSH2, LPCAT3, NLRP13, THBS1, DDIT4,
RARA, GAS6, SEPTIN4, CCNE2, OCLN, RICTOR, AHR, CYP3A4, CX3CL1, PLEK, OPTN, NLRP10, MMP7, GCLC, PLEK2, E2F4, C1D, LAMP1, HUS1, RPS6KB2, TJP1, MRPS7, TOMM70, GSK3A, TLR7,
BCL2L15, LOC102723407, CKB, RCHY1, MFGE8, YBX1, TRPM7, CD70, CKMT2, MAPK13, SIRT5, LDHA, GLI1, TRIM39, MMP3, SIAH1, FOXP3, TOP1, NAMPT, GRB2, SP100, GBP5, CARD16, HSPA6, GLUL,
S100A9, SHC1, SESN1, TOMM40, CYP19A1, CDKN2D, FKBP8, PDK2, ITCH, NANOG, JMY, TYMS, HSF1, POU5F1, IMMT, PTPN11, CHAC1, MAU2, ATG4A, CYP1A1, MAPK12, BCL6, REXO2, CD80, MAP3K4,
GRID1, GFAP, PYDC2, CHKA, SLC3A2, NRF1, TGFBR1, AIFM3, NTRK2, PADI4, YWHAZ, TP53BP1, LCK, TRAT1, BTRC, IL22, TOP1MT, FYN, TRAP1, DHODH, OTUD5, GLS2, GRIN2B, SELE, ERBB3,
SLC25A21, CSF1, MITF, RAD17, DNAJC5, HSPB6, CDK7, PLG, PRDX3, ANXA1, AURKA, MBTPS2, H2BC21, CYBA, RARB, APEX1, P2RY2, SAMD9, ANO6, VHL, CIB1, SLC2A4, PLCG1, LY96, CARD10,
NEDD8, LAMP2, LTF, CCN2, TH, GADD45G, SPHK1, PIWIL4, SIRPA, EIF4A1, KLF4, BUB1B, TNFRSF9, CTSL, LCN2, HDAC3, CD38, FOXM1, DUOX2, DNMT3A, ATP7A, IL32, VPS72, RBFOX3, GCG,
BACE1, PI3, HSH2D, KRT38, GULP1, SIRT4, PHB2, CCND3, MUC1, CRYZ, CLEC7A, KAT2A, EIF4A2, TRIM26, CENPV, ERN2, NFKBIB, USP13, GFER, FTH1, PTPN1, TCF7L2, EPAS1, FGF13, GZMM,
ALOX5, LONP1, ATG4C, SDHB, CCNE1, PPP1R13B, SLC31A1, AGO2, AHSA1, COMMD3-BMI1, DEDD2, DPP4, NTF3, KLKB1, PIWIL1, PDPK1, FAM133A, OLR1, NES, MBTPS1, PPM1B, MLST8, PELI1, IGF2, SESN3,
NR1H4, ERVW-1, PRDX1, MB, TLR5, HDAC4, CXCL2, PRELID3A, H2AC20, SLC25A31, H2AC19, DNAJB4, CDKN2B, C1QBP, CLPP, SPHK2, AIF1, DDX53, SPG7, PML, CD24, RHOT1, CDC25B, ANG, MAPT,
YWHAE, SYNGAP1, NR3C1, SDHA, SDHC, SERPINB9, ZAR1, NLRP2B, CDH17, BTK, YWHAB, CYP1A2, WWTR1, FAIM, SHISA5, UBA1, SIGMAR1, XPO5, JUND, SLC11A2, PLK3, PRKD1, TIMP2, NLRP11, H1-0

Set: Apoptosome
A multisubunit protein complex involved in the signaling phase of the apoptotic process. In mammals it is typically composed of seven Apaf-1 subunits bound to cytochrome c and caspase-9. A similar complex to promote apoptosis is formed from homologous gene products in other eukaryotic organisms. (Gene Ontology, GO_0043293)
Link: http://amigo.geneontology.org/amigo/term/GO:0043293
